Pathway: retinoic acid signaling pathway
Species: Rattus norvegicus
Database: Rat Genome Database Pathway Ontology annotations
Description: Retinoic acid, a vitamin A-derived metabolite, plays important roles in development and cell differentiation. All-trans retinoic acid (RA) binds to nuclear RA (RARs) and X (RXRs) receptor subtypes that once activated act as transcription factors.
Identifier: PW:0001014
Synonyms: RA signaling pathway
Parent terms: is a transcription factor mediated signaling pathway; is a vitamin A and metabolites signaling pathway; is a transcription pathway via transcription factor mediated signaling; part of vitamin A homeostasis
Evidence codes: IDA direct assay; ISO sequence orthology

Genes annotated directly (16):
- Rxra (retinoid X receptor alpha): ISO PMID:17132853; ISO PMID:17320364
- Nrip1 (nuclear receptor interacting protein 1): ISO PMID:19471584
- Ncoa1 (nuclear receptor coactivator 1): ISO PMID:19471584
- Ncoa6 (nuclear receptor coactivator 6): IDA PMID:10866662
- Rarg (retinoic acid receptor, gamma): ISO PMID:17132850; ISO PMID:17320364; ISO PMID:19471584
- Ncoa2 (nuclear receptor coactivator 2): ISO PMID:19471584
- Ncor2 (nuclear receptor co-repressor 2): ISO PMID:19471584
- Pramex1 (PRAME like, X-linked 1): ISO PMID:19471584
- Ncoa3 (nuclear receptor coactivator 3): ISO PMID:19471584
- Rxrb (retinoid X receptor beta): ISO PMID:17132853; ISO PMID:17320364
- Trim24 (tripartite motif-containing 24): ISO PMID:19471584
- Ncor1 (nuclear receptor co-repressor 1): ISO PMID:19471584
- Rxrg (retinoid X receptor gamma): ISO PMID:17132853; ISO PMID:17320364
- Psmc5 (proteasome 26S subunit, ATPase 5): ISO PMID:19471584
- Rarb (retinoic acid receptor, beta): ISO PMID:17132850; ISO PMID:17320364; ISO PMID:19471584
- Rara (retinoic acid receptor, alpha): ISO PMID:17132850; ISO PMID:17320364; ISO PMID:19471584
